Gene list: ovarian disease
Species: Homo sapiens
Database: Harmonizome dataset GWASdb SNP-Disease Associations
Link: http://jjwanglab.org/gwasdb/gwasdb2/gwasdb2/go_trait/DOID:1100
Set type: disease
Association: gene-disease associations by manual GWAS curation
Measurement: genetic association by data aggregation from genome-wide association and other genetic association studies

Genes (122):
- CYP19A1 (cytochrome P450 family 19 subfamily A member 1)
- MPDU1 (mannose-P-dolichol utilization defect 1)
- SENP3 (SUMO specific peptidase 3)
- GYS1 (glycogen synthase 1)
- IL1R2 (interleukin 1 receptor type 2)
- SYNE3 (spectrin repeat containing nuclear envelope family member 3)
- GLDN (gliomedin)
- ADGB (androglobin)
- NR6A1 (nuclear receptor subfamily 6 group A member 1)
- MAST4 (microtubule associated serine/threonine kinase family member 4)
- ARMC9 (armadillo repeat containing 9)
- CUBN (cubilin)
- ZFPM1 (zinc finger protein, FOG family member 1)
- SLC2A5 (solute carrier family 2 member 5)
- CYP2R1 (cytochrome P450 family 2 subfamily R member 1)
- UGT1A10 (UDP glucuronosyltransferase family 1 member A10)
- HTR4 (5-hydroxytryptamine receptor 4)
- ARHGAP24 (Rho GTPase activating protein 24)
- CACNA2D1 (calcium voltage-gated channel auxiliary subunit alpha2delta 1)
- UPK1B (uroplakin 1B)
- AMPH (amphiphysin)
- ADAMTS19 (ADAM metallopeptidase with thrombospondin type 1 motif 19)
- MCC (MCC regulator of Wnt signaling pathway)
- PLXDC2 (plexin domain containing 2)
- DCP2 (decapping mRNA 2)
- SCARA5 (scavenger receptor class A member 5)
- NEK11 (NIMA related kinase 11)
- PUM2 (pumilio RNA binding family member 2)
- PERP (p53 apoptosis effector related to PMP22)
- KIAA1217 (KIAA1217)
- ZNF831 (zinc finger protein 831)
- CSMD1 (CUB and Sushi multiple domains 1)
- SRGAP3 (SLIT-ROBO Rho GTPase activating protein 3)
- FNDC3B (fibronectin type III domain containing 3B)
- CDH4 (cadherin 4)
- EPHA4 (EPH receptor A4)
- PAK5 (p21 (RAC1) activated kinase 5)
- NEDD4L (NEDD4 like E3 ubiquitin protein ligase)
- VCL (vinculin)
- APBA1 (amyloid beta precursor protein binding family A member 1)
- NPAP1 (nuclear pore associated protein 1)
- SLC14A2 (solute carrier family 14 member 2)
- GNAO1 (G protein subunit alpha o1)
- CADM2 (cell adhesion molecule 2)
- KCNH1 (potassium voltage-gated channel subfamily H member 1)
- SACS (sacsin molecular chaperone)
- HEG1 (heart development protein with EGF like domains 1)
- NUP98 (nucleoporin 98 and 96 precursor)
- SLC9A9 (solute carrier family 9 member A9)
- MAPK14 (mitogen-activated protein kinase 14)
- WDR26 (WD repeat domain 26)
- DOCK1 (dedicator of cytokinesis 1)
- LRP1B (LDL receptor related protein 1B)
- NIN (ninein)
- AQP9 (aquaporin 9)
- ARHGEF17 (Rho guanine nucleotide exchange factor 17)
- BAHCC1 (BAH domain and coiled-coil containing 1)
- HUNK (hormonally up-regulated Neu-associated kinase)
- NTRK2 (neurotrophic receptor tyrosine kinase 2)
- PRKG1 (protein kinase cGMP-dependent 1)
- SPAG17 (sperm associated antigen 17)
- PVT1 (Pvt1 oncogene)
- PTCRA (pre T cell antigen receptor alpha)
- PDGFD (platelet derived growth factor D)
- CACHD1 (cache domain containing 1)
- CSMD2 (CUB and Sushi multiple domains 2)
- GRID2 (glutamate ionotropic receptor delta type subunit 2)
- PARD3B (par-3 family cell polarity regulator beta)
- DAG1 (dystroglycan 1)
- ATP8A2 (ATPase phospholipid transporting 8A2)
- MR1 (major histocompatibility complex, class I-related)
- SASH1 (SAM and SH3 domain containing 1)
- IGF2R (insulin like growth factor 2 receptor)
- NCKAP5 (NCK associated protein 5)
- FRYL (FRY like transcription coactivator)
- NELL2 (neural EGFL like 2)
- ADAMTS12 (ADAM metallopeptidase with thrombospondin type 1 motif 12)
- SLC44A3 (solute carrier family 44 member 3)
- PAX8 (paired box 8)
- CACNG3 (calcium voltage-gated channel auxiliary subunit gamma 3)
- HELQ (helicase, POLQ like)
- BTBD9 (BTB domain containing 9)
- RUBCNL (rubicon like autophagy enhancer)
- ATP8B4 (ATPase phospholipid transporting 8B4 (putative))
- SERPINB9 (serpin family B member 9)
- LOXHD1 (lipoxygenase homology PLAT domains 1)
- TUBA8 (tubulin alpha 8)
- DOCK2 (dedicator of cytokinesis 2)
- NLGN1 (neuroligin 1)
- MAP3K6 (mitogen-activated protein kinase kinase kinase 6)
- ZDHHC14 (zDHHC palmitoyltransferase 14)
- SEMA6D (semaphorin 6D)
- CYYR1 (cysteine and tyrosine rich 1)
- DROSHA (drosha ribonuclease III)
- OR51B5 (olfactory receptor family 51 subfamily B member 5)
- TPRG1 (tumor protein p63 regulated 1)
- ESPNL (espin like)
- INTS9 (integrator complex subunit 9)
- CAMK2A (calcium/calmodulin dependent protein kinase II alpha)
- WWOX (WW domain containing oxidoreductase)
- SERPINI1 (serpin family I member 1)
- CYP2B6 (cytochrome P450 family 2 subfamily B member 6)
- MYOM2 (myomesin 2)
- BDNF-AS (BDNF antisense RNA)
- DNHD1 (dynein heavy chain domain 1)
- PTPRT (protein tyrosine phosphatase receptor type T)
- KCNMB4 (potassium calcium-activated channel subfamily M regulatory beta subunit 4)
- ALDH1B1 (aldehyde dehydrogenase 1 family member B1)
- MGC27382 (uncharacterized MGC27382)
- MST1 (macrophage stimulating 1)
- THSD4 (thrombospondin type 1 domain containing 4)
- PKD1L1 (polycystin 1 like 1, transient receptor potential channel interacting)
- FRMD4A (FERM domain containing 4A)
- TNFRSF10B (TNF receptor superfamily member 10b)
- DISC1 (DISC1 scaffold protein)
- GPR158 (G protein-coupled receptor 158)
- UAP1 (UDP-N-acetylglucosamine pyrophosphorylase 1)
- C5orf22 (chromosome 5 open reading frame 22)
- MYO5C (myosin VC)
- SCFD2 (sec1 family domain containing 2)
- TBX15 (T-box transcription factor 15)
- TMEM164 (transmembrane protein 164)
